Organism: Homo sapiens
Source: Enrichr library OMIM Expanded
Set type: genes associated with a disease
Resource: http://www.omim.org/downloads

Genes (84):
ATOD6, PLAG1, PIK3R1, ADORA2A, HSP90AA1, GTF2B, VIPR1, ATOD5, RGS18, CSNK2A1, MEN1, ATOD3, EGFR, TFAP2A, NHERF1, BUB1, GNAI2, PTGIR, CDX2, CREBBP, DRD1, PPARA, ARHGEF4, AHR, FLG,
CRHR1, PTPRU, NCOR2, RELA, PRKACA, AKAP13, HNF1A, TSHB, LHCGR, PTPRK, POU2F1, ADCY5, CTBP1, HNF4A, CAV1, ADCY1, TSHR, CGA, PTK2, CTNNB1, KPNA2, IQGAP1, SOCS3, APC, JAK1,
CEBPA, HMGA2, SMAD1, HDAC2, CDK1, CAV3, GNAQ, IGF1R, GIPC1, HNF1B, AIP, AXIN2, ZNF750, CSNK2A2, PPP2CA, CCND1, ARNT, LHB, EP300, STAT3, CREB1, ADRB2, FOS, FUS, GNAS,
PTPN13, CXCR2, DRD2, THRA, NFKB1, ADCY2, OPRD1, JAK2, NR2F1

Set: dermatitis
